Organism: Homo sapiens
Source: Gene Ontology annotations
Aspect: molecular function
Evidence codes: EXP inferred from experiment; IBA biological aspect of ancestor; IEA electronic annotation; ISS sequence or structural similarity; TAS traceable author statement

Genes annotated directly (1):
- SPR: enables, EXP PMID:10350607; EXP PMID:11443547; TAS PMID:9792819; IEA; 2 more

GO term: sepiapterin reductase (NADP+) activity
Catalysis of the reactions: 7,8-dihydrobiopterin + NADP+ = sepiapterin + NADPH + H+ and (6R)-L-erythro-5,6,7,8-tetrahydrobiopterin + 2 NADP+ = 6-pyruvoyl-5,6,7,8-tetrahydropterin + 2 H+ + 2 NADPH.
Identifier: GO:0004757
Parent terms: is a oxidoreductase activity, acting on the CH-OH group of donors, NAD or NADP as acceptor
